Organism: Mus musculus
Source: Rat Genome Database disease ontology annotations
Evidence codes: IAGP association of genotype and phenotype; ISO sequence orthology

Genes annotated directly (1):
- Hgd (homogentisate 1, 2-dioxygenase): IAGP from MouseDO; ISO from CTD; ISO from OMIM; 2 more

Disease: alkaptonuria
An amino acid metabolic disorder that involves phenylalanine and tyrosine metabolism with the accumulation of homogentisic acid, a toxic tyrosine byproduct.
Identifier: DOID:9270
Synonyms: AKU; Alcaptonuria; Alcaptonurias; HGD-RELATED CONDITION; homogentisate 1,2-dioxygenase deficiency; Homogentisic Acid Oxidase Deficiency
Parent terms: is a amino acid metabolic disorder
Child terms with annotated genes: Alkaptonuric Ochronosis (1)
